Organism: Drosophila melanogaster
Source: FlyEnrichr library GO Molecular Function 2018
Set type: genes annotated to a Gene Ontology molecular function

Genes (31):
Ankle2, APC4, arm, CG13994, CG31244, CG31457, CG42748, CG7029, CG9933, ckn, corolla, ec, Gbs-70E, Gbs-76A, I-2, I-3, mars, MYPT-75D, neb, NiPp1, Nop17l, pico, PNUTS, Ppi1, PPP1R15,
Sara, Spindly, Tap42, trx, ZAP3, Zasp66

Gene list: protein phosphatase binding (GO:0019903)
